# positive regulation of neuromuscular synaptic transmission (GO:1900075)

Organism: Mus musculus
Source: miEAA, GO Annotations indirect mature

microRNAs (11):
mmu-miR-129-5p, mmu-miR-136-5p, mmu-miR-297a-5p, mmu-miR-297b-5p, mmu-miR-297c-5p, mmu-miR-30e-5p, mmu-miR-340-5p, mmu-miR-466l-3p, mmu-miR-592-5p, mmu-miR-669n, mmu-miR-758-3p
